# protein import into peroxisome matrix, translocation

Organism: Dictyostelium discoideum
Source: Gene Ontology annotations
Aspect: biological process
Evidence codes: IBA biological aspect of ancestor

The process in which proteins are moved across the peroxisomal membrane into the matrix. It is likely that the peroxisome targeting sequence receptor remains associated with cargo proteins during translocation.

Genes annotated directly (1):
- pex5 (peroxin 5): involved in, IBA

Identifier: GO:0016561
Synonyms: peroxisome matrix protein import, translocation; protein translocation during peroxisome matrix protein import; protein translocation during protein import into peroxisome matrix; protein translocation during protein transport into peroxisome matrix; protein transport into peroxisome matrix, translocation
Parent terms: is a intracellular protein transmembrane transport; part of protein import into peroxisome matrix
